# synaptic vesicle localization (GO:0097479)

Organism: Caenorhabditis elegans
Source: WormEnrichr library GO Biological Process 2018
Set type: genes annotated to a Gene Ontology biological process

Genes (18):
cdk-5, cdka-1, clec-38, dhc-1, klc-2, lis-1, lnp-1, lrk-1, nud-1, nud-2, sad-1, sng-1, syd-2, unc-116, unc-14, unc-16, unc-26, unc-4
